GO term: positive regulation of epithelial cell migration
Species: Xenopus tropicalis
Database: Gene Ontology annotations
Description: Any process that activates or increases the frequency, rate or extent of epithelial cell migration.
Identifier: GO:0010634
Parent terms: is a regulation of epithelial cell migration; is a positive regulation of cell migration
Regulates: positively regulates epithelial cell migration
Aspect: biological process
Evidence codes: IBA biological aspect of ancestor

Genes annotated directly (3):
- LOC100496658 (1-phosphatidylinositol 4,5-bisphosphate phosphodiesterase gamma-1): involved in, IBA
- plcg2 (phospholipase C gamma 2): involved in, IBA
- plcg1 (phospholipase C gamma 1): involved in, IBA
